Organism: Homo sapiens
Source: ChEA3 tissue library, adipose
Content: genes co-expressed with the factor in samples of this tissue

Co-expressed genes (300):
RBM28, MDM4, ZNF431, ODF2L, CCDC30, EFHC1, CYB5R5, SPEF2, CCDC125, ZSCAN30, CFLAR, GABPB2, ZNF347, SMAD2, CMSS1, ABCC9, TAF8, CFAP251, ANKRD36B, MPV17L, RILPL2, FGF13, DRC8, FAM47E, ZNF519,
EPB41L4A, NFX1, GALR1, WTIP, NHSL2, EP400P1, HYKK, CAPS2, TTC34, AKR1B15, NRDE2, ABI2, PCM1, TEX9, CYB5R4, ZNF791, INO80C, SPDYE16, GFOD2, GOLGB1, ZNF670-ZNF695, TCEANC2, SCAND2P, SLFN12L, FBXL20,
TRMT10B, CFAP69, MTRFR, CEP112, RDH16, C4BPB, ZNF585B, UNC80, KMT2A, SACK1F, HYPK, FAM228B, ZNF554, RPAP2, ALG11, TSEN2, NOPCHAP1, OLA1P3, GATAD2B, UBN2, SECISBP2, AGO3, ZNF875, EYS, ATXN3,
INTU, ZNF493, ZNF587, REL, ZNF264, AC008072.1, SSBP2, UGT1A1, ZNF814, ZNF789, PHACTR4, NBPF9, CCL28, KYNU, USF3, NUP214, AL023806.1, CCDC122, MYLK3, RNFT2, PLEKHA5, ZFP14, WFDC1, LTO1, KIF6,
WDPCP, ARHGEF9, HELB, GADL1, GLB1L3, FRK, RP11-455G16.1, CATSPER2, MYORG, ZNF471, KIAA2012, NSRP1, FAM241A, CYP3A5, ZKSCAN3, ZNF665, CTCFL, MAPKAPK5, ZNF667, BAZ2B, SLC27A5, LINC02898, MBD5, SOX5, VPS13B,
HTN1, ZNF470, ERICH1, C12orf76, NPIPB4, STARD9, ERVW-1, ANKRD36BP2, ADGRF1, PGM5P2, PATE4, SLC35E3, CASP10, SCAPER, PDE6A, BCAS3, RUNX1T1, PHF3, ALPK1, PRDM2, PRR3, POTEC, B4GALNT2, WHAMMP3, NWD1,
MIPOL1, SFT2D2, TCAF2, KANSL1, C2CD3, CYP4V2, OSBPL2, GOLGA8R, KATNAL2, RPS6KA5, RP11-124L9.2, WDFY2, ACSM2A, ZNF675, AFF1, NRIP2, ASB3, RP11-274B21.1, DNHD1, TUT4, HTRA4, CLASP1, DENND2C, RP11-10O17.1, KLRD1,
SHPRH, ZC3H11D, ATP10B, RNF115, KAT6B, ACSM2B, SHISA9, YLPM1, TYW5, SPIN2A, NCBP3, ENOSF1, L3MBTL1, RASEF, KIAA1328, PEAK1, TBC1D32, KALRN, BOD1L1, GOSR1, BRD10, ZNF439, TMEM116, OPRM1, FBXL2,
NPAP1, CTD-2311M21.2, ZNF713, TNFRSF9, KMT2C, ZNF429, CWF19L2, NOS1, FSIP2, ADAMTSL3, MCM9, CSPG4P12, SIN3A, SMARCA2, OR7D2, PRDM7, XRCC2, IYD, MRTFB, WNK1, ANKRD20A19P, LRRC57, KPNA5, SLC2A11, NEDD4,
PPP1R12B, STK33, ZNF280D, ZC3H14, MLLT10, SLC6A20, CCDC149, CCDC171, RILPL1, CEP95, CBFA2T2, CA5A, CNOT4, PRRC2C, PXYLP1, RP11-386I23.1, ALMS1, TJP1, ZNF562, RP11-188C12.2, ZNF273, BLOC1S6, LIN28A, ZNF660, SEC14L6,
UTRN, ERC1, DNAL1, HECTD4, TMEM236, KDM3B, ATP9B, NSD3, ITSN1, MAML2, DIP2C-AS1, PAAF1, KCNB1, TRIM73, SP1, SPINK9, PCDHB11, NCOA1, ADCY2, MPHOSPH8, TPH2, ZNF620, CEACAM8, KCNC4, MCF2L2,
DPY19L2P2, ZNF208, KCNA7, BEST3, TFDP2, FAM227A, LRRC74B, DIAPH2, CATSPERG, DYNC2I1, CCDC144A, ASH1L, NFIA, OPHN1, SGSM1, SCAI, IDO2, EPPIN, GIGYF2, NPY6RP, MYCBP2, TPR, DMD, ZNF440, PABIR3

Transcription factor: ZNF7 (zinc finger protein 7)
